Organism: Mus musculus
Source: miEAA, GO Annotations indirect mature

microRNAs (1):
mmu-miR-324-3p

microRNA set: positive regulation of cap-dependent translational initiation (GO:1903676)
